Compound: 4-Phenylimidazole
Species: Homo sapiens
Database: DSigDB
Evidence: ChEMBL activity

Targets (1):
- IDO1 (indoleamine 2,3-dioxygenase 1)
